Organism: Homo sapiens
Source: SignatureDB (Staudt laboratory)

Genes (241):
- A4GALT
- ABCA11P
- ACTR2
- AICDA
- AIF1
- ALPK1
- ZFAND4
- AP4S1
- APLN
- ARHGAP19
- ARHGAP44
- ARHGEF37
- ARL5B
- ASAP3
- ATP8A1
- BCAS4
- BCL6
- BFSP2
- BICD1
- BPTF
- BRWD1
- BTNL9
- LACC1
- KDF1
- SHLD1
- AKAP19
- CFAP299
- SMIM20
- FDCSP
- LINC02901
- SUGCT
- DOCK8-AS1
- CALR4P
- CAMK2B
- CCDC126
- CFAP58
- SVBP
- CCDC69
- CCNB2
- CD180
- CD27
- CDK13
- CECR7
- CMPK2
- COTL1
- CR1L
- CTPS2
- DAAM1
- DBNL
- DCK
- DENND1B
- DENND2D
- GSDME
- DOCK9
- DOK7
- E2F5
- ELL3
- EML6
- ENO2
- EPS15
- EXT1
- ZBED11
- FCRLB
- FKBP15
- LINC00487
- FOLR2
- FRZB
- GBA3
- GCNT2
- GGA2
- ADGRG5
- GPR160
- GPR34
- GPR82
- MACROH2A1
- VPS37A
- PUDP
- HEMGN
- HERC4
- HS2ST1
- IFT25
- HTR3A
- IGF2BP3
- IGHV5-78
- IGSF10
- IGSF22
- IKZF1
- IL1RN
- IFNLR1
- ITGAE
- ITPRIPL2
- KATNAL1
- KCNJ1
- KCNK12
- KCNMB4
- KCNN3
- CRACD
- KLC1
- KLF12
- KLHL29
- KLHL6
- KLRK1
- KRT13
- LANCL1
- LHFPL2
- LNPEP
- LOC100130458
- LOC100133039
- LOC100291666
- LOC100505519
- LOC100506453
- LOC100506629
- LOC100507006
- LOC100507616
- LOC150519
- LOC150568
- LOC254559
- LOC400099
- LOC644397
- LOC645954
- BORCS8-MEF2B
- LOC96610
- LPP
- IRAG2
- LRRC37A
- LRRK1
- LYPLAL1
- MAP4K4
- MARK3
- MBD4
- MCTP2
- MFHAS1
- BFSP2-AS1
- MIXL1
- KMT2A
- MNS1
- MOB1A
- MS4A7
- MTA3
- MTF2
- MYBL1
- MYEF2
- MYRIP
- NBR2
- NCALD
- NCOA7
- NEDD9
- NFYB
- NLK
- NLRP2
- NPAS1
- OGG1
- P2RY12
- PACSIN1
- PAG1
- PCDHGC3
- PDGFD
- PIK3CG
- PIP
- PIP4K2A
- PITPNC1
- PKHD1L1
- PLEKHF2
- PNKD
- POLD4
- POLH
- POU4F1
- PPP3CB
- PRDM15
- PRKCD
- PRPSAP2
- PSIP1
- PTK2
- PTPN18
- PTPRS
- PUS10
- PXK
- RAD17
- RAPGEF5
- RBM6
- RCBTB2
- RECQL5
- RGS13
- RNF144B
- RPRD1B
- SNX29P2
- S100A7
- S1PR2
- SCRN1
- SDR16C5
- SEC14L1
- SEMA4A
- SGMS1
- SGPP1
- SH3KBP1
- SLC15A4
- SLC16A6
- SLC2A5
- SLC30A4
- SLC4A8
- SOX5
- SPINK2
- SPRED2
- SPRR2A
- SPRR3
- STAG3
- STAP1
- STK17B
- STX7
- STXBP6
- SYBU
- SYK
- SYNE2
- SYPL1
- SYT11
- SYTL2
- TEC
- TERF2
- TIA1
- TMED6
- TMED8
- TMEM108
- TRANK1
- TRIM14
- TRIM59
- TTLL3
- TXLNB
- UBE2J1
- USP53
- USP6NL
- VAMP1
- VNN2
- VNN3P
- CFAP251
- WIPF1
- ZBTB14
- ZNF141
- ZNF280D
- ZNF594
- ZNF718
- ZNF827

Set: GC B CELL BL EQUAL DLBCL
